Organism: Xenopus tropicalis
Source: Gene Ontology annotations
Aspect: biological process
Evidence codes: IBA biological aspect of ancestor

Genes annotated directly (1):
- six6os1 (six6 opposite strand transcript 1): involved in, IBA

GO term: meiotic DNA double-strand break processing involved in reciprocal meiotic recombination
The cell cycle process in which the 5' to 3' exonucleolytic resection of the DNA at the site of the break to form a 3' single-strand DNA overhang occurs resulting in double strand break formation and repair through a double Holliday junction intermediate.
Identifier: GO:0010705
Parent terms: is a meiotic DNA double-strand break processing; part of reciprocal meiotic recombination
